Organism: Saccharomyces cerevisiae S288C
Source: Saccharomyces Genome Database phenotype annotations

Genes whose perturbation gives this phenotype (1):
- FAA1 (long-chain fatty acid-CoA ligase FAA1): null, classical genetics, 2-fold decrease PMID:11477098

Phenotype: nutrient uptake: decreased (oleate)
Parent terms: is a nutrient uptake: decreased
